Organism: Homo sapiens
Source: Enrichr library Rummagene kinases
Set type: gene sets mined from supplementary tables of open-access papers
Resource: https://rummagene.com/

Genes (38):
- ALX4 (ALX homeobox 4)
- ANXA3 (annexin A3)
- AP1G1 (adaptor related protein complex 1 subunit gamma 1)
- BCAR1 (BCAR1 scaffold protein, Cas family member)
- BIK (BCL2 interacting killer)
- CORO1B (coronin 1B)
- COX4I1 (cytochrome c oxidase subunit 4I1)
- DNAJC1 (DnaJ heat shock protein family (Hsp40) member C1)
- EPHA4 (EPH receptor A4)
- FPR1 (formyl peptide receptor 1)
- GSPT1 (G1 to S phase transition 1)
- HDAC7 (histone deacetylase 7)
- HLF (HLF transcription factor, PAR bZIP family member)
- HTR5A (5-hydroxytryptamine receptor 5A)
- LYSMD1 (LysM domain containing 1)
- MANEA (mannosidase endo-alpha)
- MFAP5 (microfibril associated protein 5)
- MFHAS1 (multifunctional ROCO family signaling regulator 1)
- NOD1 (nucleotide binding oligomerization domain containing 1)
- NUP155 (nucleoporin 155)
- P2RY14 (purinergic receptor P2Y14)
- PACRG (parkin coregulated)
- PFAS (phosphoribosylformylglycinamidine synthase)
- PISD (phosphatidylserine decarboxylase)
- PRPSAP2 (phosphoribosyl pyrophosphate synthetase associated protein 2)
- PSMB7 (proteasome 20S subunit beta 7)
- RBM15B (RNA binding motif protein 15B)
- SAP30BP (SAP30 binding protein)
- SIN3A (SIN3 transcription regulator family member A)
- SLC16A10 (solute carrier family 16 member 10)
- SMARCAL1 (SNF2 related chromatin remodeling annealing helicase 1)
- SULT1A1 (sulfotransferase family 1A member 1)
- SULT1A2 (sulfotransferase family 1A member 2)
- SULT1A3 (sulfotransferase family 1A member 3)
- SULT1A4 (sulfotransferase family 1A member 4)
- SYNJ2 (synaptojanin 2)
- TAF15 (TATA-box binding protein associated factor 15)
- TPST1 (tyrosylprotein sulfotransferase 1)

Gene set: PMC3470785-NIHMS377161-supplement-3.pdf-387-MAP3K5 MAP3K5
Study: PMC3470785
